GO term: mRNA 5'-UTR binding
Species: Arabidopsis thaliana
Database: Gene Ontology annotations
Description: Binding to an mRNA molecule at its 5' untranslated region.
Identifier: GO:0048027
Synonyms: mRNA 5' UTR binding
Parent terms: is a mRNA binding
Aspect: molecular function
Evidence codes: IDA direct assay; IMP mutant phenotype; IPI physical interaction

Genes annotated directly (7):
- ACO1: enables, IDA PMID:17013749
- AT5G08720 (polyketide cyclase/dehydrase/lipid transporter): enables, IPI with psaA PMID:26307378
- LARP1a (LA RNA-binding protein): enables, IMP PMID:33054972
- LARP6c (RNA-binding protein): enables, IDA PMID:34124761
- MRL1 (Pentatricopeptide repeat (PPR) superfamily protein): enables, IDA PMID:20097872
- UBP1B (oligouridylate binding protein 1B): enables, IDA PMID:41157748
- ZFN1 (zinc finger protein 1): enables, IPI with PORA PMID:22232680
